Disease: Sepsis
Species: Rattus norvegicus
Database: Rat Genome Database disease ontology annotations
Description: Systemic inflammatory response syndrome with a proven or suspected infectious etiology. When sepsis is associated with organ dysfunction distant from the site of infection, it is called severe sepsis. When sepsis is accompanied by HYPOTENSION despite adequate fluid infusion, it is called SEPTIC SHOCK.
Identifier: DOID:9004484
Synonyms: blood poisoning; Pyaemia; Pyaemias; Pyemia; Pyemias; pyohemia
Parent terms: is a Systemic Inflammatory Response Syndrome
Child terms with annotated genes: bacterial sepsis (180); toxic shock syndrome (62); Fungemia (4); Neonatal Sepsis (12); Viremia (4)
Evidence codes: IAGP association of genotype and phenotype; IDA direct assay; IEP expression pattern; IMP mutant phenotype; ISO sequence orthology

Genes annotated directly (242):
- A2m: IEP PMID:15167684; IEP PMID:9843780
- Abcd4: ISO from ClinVar PMID:22922874
- Abo (ABO, alpha 1-3-N-acetylgalactosaminyltransferase and alpha 1-3-galactosyltransferase): severity, ISO PMID:4375858
- Ace: susceptibility, ISO PMID:19143971
- Adipoq (adiponectin, C1Q and collagen domain containing): IEP PMID:16488436; ISO PMID:19481767; ISO PMID:21962804
- Adm (adrenomedullin): IEP PMID:20132852; ISO from CTD PMID:14766677 | treatment, ISO PMID:19009024; ISO PMID:20132852
- Adora2a: ISO from CTD PMID:27757725
- Adora2b: ISO from CTD PMID:27757725
- Adra2a: disease progression, IMP PMID:19894027
- Adrb2 (adrenoceptor beta 2): IDA PMID:16603198; IEP PMID:10409266
- Adrb3: ISO PMID:17999941
- Ager (advanced glycosylation end product-specific receptor): treatment, IMP PMID:19623040
- Alas1: IEP PMID:12627002
- Alb (albumin): disease progression, ISO PMID:22801198
- Aldh2: treatment, IEP PMID:17607160
- Angpt1: ISO from CTD PMID:16005988
- Apoa1: treatment, IDA PMID:19561306
- Arg2: IEP PMID:9635249
- Atm: treatment, ISO PMID:24184056
- Atp2a1 (ATPase sarcoplasmic/endoplasmic reticulum Ca2+ transporting 1): IEP PMID:28446393
- Baat: IEP PMID:7575455
- Bad: IEP PMID:24011917 | treatment, IDA PMID:22683079
- C3: IEP PMID:3339873; ISO PMID:24154627
- C5: IDA PMID:14688199; IEP PMID:18648551
- C5ar1: IMP PMID:18648551 | disease progression, IEP PMID:12897064
- C6: severity, IAGP PMID:15638131
- Cacna1s: IEP PMID:28044347
- Camp: IMP PMID:17142779
- Casp12: ISO from ClinVar
- Casp3: ISO from CTD PMID:16003065 | treatment, IEP PMID:29180187
- Casp6: IDA PMID:11086028
- Casp8: IEP PMID:18570579 | treatment, IEP PMID:29180187
- Casp9: treatment, IEP PMID:29180187
- Cast: IEP PMID:15563579
- Cat: severity, IEP PMID:15836852
- Cbs: susceptibility, ISO PMID:26508567
- Ccl11: IEP PMID:21652218
- Ccl2: IEP PMID:19111613
- Ccl4: severity, ISO PMID:21208283
- Ccl5: IEP PMID:18290317
- Cd163: ISO PMID:24637679
- Cd1d1: treatment, ISO PMID:14572776
- Cd209a: ISO PMID:23254286
- Cd274: ISO PMID:29661225; ISO PMID:30595665 | disease progression, ISO PMID:27156867; ISO PMID:29702526
- Cd28: severity, ISO PMID:17989345
- Cd36: ISO PMID:22327076
- Cd40: ISO PMID:20473113
- Cd40lg: IEP PMID:20933523
- Cdkn1a: IEP PMID:10451498
- Cebpb: IEP PMID:11792653
- Cebpd: IEP PMID:11792653
- Cfb: treatment, ISO PMID:24154627
- Cfh: IEP PMID:20132852 | treatment, ISO PMID:19009024; ISO PMID:20132852
- Cpb2: IEP PMID:15497025
- Crh: IEP PMID:21549066
- Crp: IEP PMID:21797109; ISO PMID:19060982
- Cs: IEP PMID:25299715
- Csf2: ISO PMID:10664226
- Csf3: ISO from CTD PMID:17505274 | treatment, ISO PMID:8706460
- Cttn: severity, ISO PMID:35181549
- Cx3cr1: ISO PMID:19733456
- Cxcl2: ISO PMID:9284162
- Cxcl6: ISO PMID:9284162
- Cxcr2: ISO from CTD PMID:17138957
- Cyp1a1 (cytochrome P450, family 1, subfamily a, polypeptide 1): IEP PMID:15665729
- Cyp1a2: IEP PMID:15665729; IEP PMID:18360687
- Cyp2b1: IEP PMID:15665729
- Cyp2e1: IEP PMID:15665729
- Cyp2j4: IEP PMID:15190971
- Defb2: treatment, IMP PMID:17177330
- Edn1: IEP PMID:10838194
- Eif2b5: IDA PMID:12376332
- Eif2s1: IEP PMID:8141277
- Eif4e: IDA PMID:17709445
- Elane: ISO PMID:9585238
- Elovl4: ISO from ClinVar
- Entpd1: IEP PMID:22645477
- Ep300: IEP PMID:20538901
- Esr2: IDA PMID:16755255
- F11: IEP PMID:12000738
- F2: ISO PMID:12361199 | treatment, IDA PMID:19705256
- F3: ISO PMID:9875912 | treatment, IEP PMID:26311287
- F5: severity, ISO PMID:16235188 | treatment, IMP PMID:12000738
- F7: IEP PMID:3660344 | treatment, IDA PMID:12000738
- F9: treatment, IEP PMID:12000738
- Fars2: ISO from ClinVar PMID:25741868
- Fas (Fas cell surface death receptor): IEP PMID:17899301
- Faslg: IEP PMID:17899301
- Fga (fibrinogen alpha chain): IEP PMID:24667622
- Fgfr2: ISO from ClinVar PMID:11781872
- Flt1: disease progression, ISO PMID:21219633
- Foxp3: severity, ISO PMID:25403265
- Fyn: IEP PMID:9551931
- Gas6: ISO PMID:16374177
- Gata3: severity, ISO PMID:25403265
- Gc: disease progression, ISO PMID:12545009
- Gch1: treatment, IEP PMID:12441764; IEP PMID:29428597
- Gfer: IEP PMID:23073658
- Ghr: IEP PMID:11126270
- Ghrl: IEP PMID:15155262
- Ghsr: disease progression, IEP PMID:15155262
- Gja5: IEP PMID:15942348
- Gp1ba (glycoprotein Ib platelet subunit alpha): exacerbates, ISO PMID:24150174
- Gpt: treatment, IEP PMID:25243423; IEP PMID:26814114
- Grin2a: IEP PMID:19837828
- Grk2 (G protein-coupled receptor kinase 2): ISO PMID:16849637
- Grk5: ISO PMID:16849637
- Gsk3b (glycogen synthase kinase 3 beta): IEP PMID:20926980
- Gsn: ISO PMID:9142022
- Havcr1: disease progression, ISO PMID:23131280
- Hdac4: IEP PMID:23925573
- Hdac6: IEP PMID:20538901
- Hmgb1: ISO from CTD PMID:19265175 | treatment, IMP PMID:19623040; ISO PMID:20936717
- Hmgcs2: ISO from ClinVar PMID:25741868
- Hpgd: ISO PMID:9603077
- Hspd1: IEP PMID:16483253; IEP PMID:23143056
- Htra2: treatment, IMP PMID:23557966
- Icam1: IEP PMID:20451670
- Ido1 (indoleamine 2,3-dioxygenase 1): treatment, ISO PMID:25114116
- Ifng: IEP PMID:27598601; ISO from CTD PMID:9806674 | treatment, ISO PMID:28711488
- Ikzf1: ISO from ClinVar PMID:25741868
- Ikzf3 (IKAROS family zinc finger 3): ISO from ClinVar PMID:25741868
- Il10: IEP PMID:19371254; ISO from CTD PMID:11441115; ISO PMID:28108420 | treatment, IDA PMID:24055021; ISO PMID:27488951
- Il12b: IDA PMID:15776385
- Il13: IEP PMID:21159497; ISO PMID:10679115
- Il16 (interleukin 16): ISO PMID:19641139
- Il17a: IMP PMID:15776385
- Il17d: severity, ISO PMID:31634237 | treatment, ISO PMID:31634237
- Il1b: IEP PMID:17529909; ISO from CTD PMID:32062619 | treatment, IEP PMID:21429520
- Il1rl1: severity, ISO PMID:30001716
- Il1rn: IEP PMID:10048466; ISO PMID:20454520; ISO PMID:8196140 | disease progression, ISO PMID:11876758 | severity, ISO PMID:17014550 | susceptibility, ISO PMID:22882323
- Il22: IEP PMID:19664145
- Il27: ISO PMID:18227999; ISO PMID:20493722 | disease progression, ISO PMID:30268141 | exacerbates, ISO PMID:22965735 | severity, ISO PMID:26767500
- Il33: ISO PMID:29672927; ISO PMID:29935165 | severity, ISO PMID:25665614
- Il4: ISO PMID:25403265
- Il6: IAGP PMID:19079684; IEP PMID:27598601; ISO from CTD PMID:32062619 | treatment, IDA PMID:25317848
- Irak4: IEP PMID:23073793
- Irs1: IDA PMID:19781177
- Itga4: ISO PMID:19011162
- Itgam: exacerbates, IEP PMID:9151199
- Jak2: treatment, IDA PMID:24228589
- Keap1 (Kelch-like ECH-associated protein 1): ISO PMID:21799073
- Klkb1: IMP PMID:22352684
- Klrk1: susceptibility, ISO PMID:28087665
- Lbp: ISO from CTD PMID:22167001 | disease progression, ISO PMID:19718443
- Lcn2: exacerbates, ISO PMID:22786765
- Lep: IEP PMID:18575315
- Lipc: IDA PMID:2113037
- Lta: ISO from CTD PMID:22977509
- Ltf: ISO PMID:23425819
- Mapk1: ISO from CTD PMID:15489642
- Mapk3: ISO from CTD PMID:15489642
- Mapk8 (mitogen-activated protein kinase 8): treatment, IDA PMID:14662889
- Mbl2: susceptibility, ISO PMID:22882323
- Mfn2: IEP PMID:24720571
- Mif: ISO PMID:17585860; ISO from CTD PMID:9892616
- Mir143: exacerbates, IDA PMID:30546393
- Mir146a: ISO PMID:26048146
- Mir155: ISO PMID:27434558; ISO PMID:29979224
- Mir223: ISO PMID:24680405
- Mir494 (microRNA 494): ISO PMID:31002148
- Mmp1: IEP PMID:23478082
- Mmp2: treatment, IMP PMID:23479197
- Mmp9: ISO from CTD PMID:16003065 | treatment, IMP PMID:23479197
- Mpo: ISO PMID:18424617
- mt-Cytb: IEP PMID:6128308
- Mt1a: ISO from CTD PMID:17374846
- Mt2: ISO from CTD PMID:17374846
- Mtor: IDA PMID:20577146
- Mylk (myosin light chain kinase): ISO PMID:16399953
- Ndufb8: IDA PMID:22952679
- Nefh: severity, ISO PMID:30677080
- Nefl (neurofilament light chain): disease progression, ISO PMID:30677080
- Nfkbia: treatment, IEP PMID:14662889
- Nlrp3: ISO from CTD PMID:36627344
- Nod2: IEP PMID:24059417 | susceptibility, ISO PMID:21460759
- Nos1 (nitric oxide synthase 1): IMP PMID:17191663
- Nos2: IEP PMID:15665729; ISO from CTD PMID:17138957; ISO PMID:21184738
- Nos3: ISO PMID:17999941; ISO from CTD PMID:20035746
- Nox1: ameliorates, ISO PMID:22982050
- Nr3c1: ISO PMID:21057058 | treatment, IDA PMID:21787473
- Otc: IEP PMID:10353541
- Pdcd1: ISO PMID:29661225; ISO PMID:30595665 | disease progression, ISO PMID:19332785; ISO PMID:27156867; ISO PMID:29702526
- Pdcd1lg2: ISO PMID:29661225
- Pecam1: disease progression, ISO PMID:22451518
- Pgf: ISO PMID:16702604
- Pik3cg: ISO PMID:20508212
- Pkd1: ISO from ClinVar PMID:18791038
- Pla2g4a: IDA PMID:9879654
- Plat: treatment, IDA PMID:12000738
- Plau: disease progression, ISO PMID:21219633
- Plaur: ISO PMID:22550400
- Pnpo: ISO from ClinVar PMID:19759001
- Pogz: ISO from ClinVar PMID:25741868
- Ppara: severity, ISO PMID:22089192
- Ppargc1a: IEP PMID:20647557
- Ppargc1b: IEP PMID:20647557
- Ppia: treatment, ISO PMID:29680745
- Prkcq: IEP PMID:11735277
- Proc: ISO from CTD PMID:11820775 | disease progression, IEP PMID:15241104 | treatment, ISO PMID:22940033
- Pvt1: IEP PMID:30546393
- Rac1: ISO PMID:33174038
- Rela: IEP PMID:17626913
- Retn: ISO PMID:19545363
- Ripk3: ameliorates, ISO PMID:22195746; ISO PMID:32152555
- Rpl4: ISO from CTD PMID:27978524
- Rpl9: ISO from CTD PMID:27978524
- Rxra (retinoid X receptor alpha): IDA PMID:19008781; IEP PMID:17483744
- Ryr1: IEP PMID:18520643; IEP PMID:28044347
- S100b: ISO PMID:19809934
- Sell: IEP PMID:16026013; IMP PMID:15677732
- Selp: ISO PMID:20690979
- Serpine1: ISO PMID:19753144 | treatment, IDA PMID:12000738
- Slc35a2: ISO from ClinVar PMID:25741868
- Slc38a2: IEP PMID:20338592
- Slco1b2: IEP PMID:10500057
- Socs1: IEP PMID:11312157; IEP PMID:12644450
- Socs2: IEP PMID:12644450
- Socs3 (suppressor of cytokine signaling 3): IEP PMID:11312157; IEP PMID:12644450
- Sod1: IEP PMID:26266917
- Sod2: IEP PMID:26266917
- Sod3: IEP PMID:26266917
- Stat1: IDA PMID:17067487
- Stat2: ISO from ClinVar PMID:23391734
- Stat3: treatment, IDA PMID:24228589
- Stat4: ISO PMID:11257135
- Stat6: severity, ISO PMID:11257135
- Tbx21: severity, ISO PMID:25403265
- Tfpi: IEP PMID:15497025
- Tgfb1: ISO from CTD PMID:16003065
- Tgfbi: ISO from CTD PMID:27887929
- Thbd: IEP PMID:17577447
- Tlr2 (toll-like receptor 2): IEP PMID:12831613; IEP PMID:14604479; IEP PMID:19489280
- Tlr4: IEP PMID:14604479; IEP PMID:19489280; ISO from CTD PMID:20624996
- Tlr6: ISO PMID:31002148
- Tnf: IEP PMID:15665729; IEP PMID:19695174; ISO from CTD PMID:15489642 | treatment, IDA PMID:24055021; ISO PMID:27488951
- Tnfrsf13b: ISO from ClinVar PMID:16007086
- Top2a (DNA topoisomerase II alpha): ISO from CTD PMID:27978524
- Tpp2: IEP PMID:12147224
- Trem1: ISO PMID:22996209 | disease progression, ISO PMID:22809118 | treatment, IEP PMID:22147417
- Tslp: disease progression, ISO PMID:26934097 | treatment, ISO PMID:24990542
- Xdh: treatment, IDA PMID:19751566

Shown not to apply (1):
- Ripk3 : no association, ISO PMID:23835476

Further genes annotated to more specific terms (140):
Bst2, Slc22a2, RT1-Db1, Igfbp1, Fancc, Kmt2d, Tubb3, Bcl2, Il20ra, Ccr1, Fcgr2a, Itgb3, Abcc8, Col4a5, Pcsk2, Ptger1, Pf4, Alox5, Ptger4, Bche, Hmgcr, Crebbp, Slc38a3, Cckbr, Igfbp3,
Pck2, Tbce, Casp1, Vwf, Mapk14, Timp3, Igf1, Ahr, Mme, Zc3h12a, Ache, Adipor2, Ass1, Cx3cl1, Gsr, RT1-Da, Ren, Abcc2, Ptgs2, Cish, Abcb1b, Tdo2, Npy, Serpinc1, Itga2b,
Igfbp5, Sftpb, Akp3, Slc22a1, Cps1, Tbxas1, F12, Rnaseh2a, Nppc, Hspa1b, Hsf1, Atf2, F8, Mir21, Abcb11, Agtr2, Map2, Igfals, Ptgis, Il1a, Ogg1, Slpi, Psmb9, Abcb1a, Nfe2l2,
Ptx3, Itih4, Myh7, Epo, Apoe, Slc18a3, Ephx2, Magel2, Ltc4s, Sparc, Eno2, Pcsk1, Mt3, Apob, Pla2g7, Actc1, Atp5f1a, Tirap, Gnas, Hspa1a, Mc2r, Serpinf1, Casp7, Il19, mt-Nd1,
Serping1, Prkn, Pla2g2a, Aqp1, Aldoa, Ptger2, Mmp3, Il2rb, Muc2, Thpol1, Lpcat1, Tbxa2r, Cd14, Pparg, Irak3, Htr2a, Pck1, Adamts1, Prkaa1, Hmox1, Mc4r, Ptger3, Hfe, Parp1, Il20rb,
Cxcl1, Asl, Akt1, Slc38a5, Ptafr, Adk, Pik3cd, Vcam1, Ephb2, Hspa9, Slc7a5, Myh6, Ido2, Stat5b, Bax
